microRNA set: oxidoreductase activity, acting on NAD(P)H, heme protein as acceptor (GO:0016653)
Species: Homo sapiens
Database: miEAA, GO Annotations indirect mature

microRNAs (90):
- hsa-miR-1225-3p
- hsa-miR-371a-3p
- hsa-miR-592
- hsa-miR-4472
- hsa-miR-7152-5p
- hsa-miR-8058
- hsa-miR-6827-5p
- hsa-miR-4480
- hsa-miR-448
- hsa-miR-6766-5p
- hsa-miR-7151-3p
- hsa-miR-1199-5p
- hsa-miR-4659b-3p
- hsa-miR-199b-5p
- hsa-miR-4498
- hsa-miR-4717-3p
- hsa-miR-6751-3p
- hsa-miR-371b-3p
- hsa-miR-555
- hsa-miR-4439
- hsa-miR-148b-3p
- hsa-miR-5010-5p
- hsa-miR-575
- hsa-miR-5001-5p
- hsa-miR-4421
- hsa-miR-5580-5p
- hsa-miR-18a-3p
- hsa-miR-505-5p
- hsa-miR-26b-5p
- hsa-miR-4778-3p
- hsa-miR-6504-3p
- hsa-miR-5009-5p
- hsa-miR-4795-5p
- hsa-miR-4447
- hsa-miR-6864-5p
- hsa-miR-6090
- hsa-miR-6836-5p
- hsa-miR-5089-5p
- hsa-miR-3185
- hsa-miR-939-5p
- hsa-miR-519e-3p
- hsa-miR-6768-5p
- hsa-miR-373-3p
- hsa-miR-32-3p
- hsa-miR-3136-5p
- hsa-miR-5698
- hsa-miR-597-5p
- hsa-miR-7111-5p
- hsa-miR-1275
- hsa-miR-218-5p
- hsa-miR-3182
- hsa-miR-199a-5p
- hsa-miR-4676-5p
- hsa-miR-6740-3p
- hsa-miR-4267
- hsa-miR-1233-3p
- hsa-miR-4303
- hsa-miR-3179
- hsa-miR-762
- hsa-miR-653-3p
- hsa-miR-3201
- hsa-miR-515-3p
- hsa-miR-1250-3p
- hsa-miR-4723-5p
- hsa-miR-937-5p
- hsa-miR-153-3p
- hsa-miR-125b-5p
- hsa-miR-92a-2-5p
- hsa-miR-1343-5p
- hsa-miR-943
- hsa-miR-6132
- hsa-miR-4665-5p
- hsa-miR-33b-3p
- hsa-miR-4446-3p
- hsa-miR-3074-5p
- hsa-miR-6748-3p
- hsa-miR-5699-3p
- hsa-miR-4525
- hsa-miR-7515
- hsa-miR-4438
- hsa-miR-4492
- hsa-miR-7855-5p
- hsa-miR-1304-3p
- hsa-miR-4710
- hsa-miR-6823-5p
- hsa-miR-6756-5p
- hsa-miR-625-5p
- hsa-miR-4659a-3p
- hsa-miR-6807-5p
- hsa-miR-6870-5p
